microRNA set: Enpp5
Species: Mus musculus
Database: miEAA, miRTarBase mature

microRNAs (2):
- mmu-miR-19b-3p
- mmu-miR-301b-3p
